Gene set: regulation of multicellular organismal development
Species: Homo sapiens
Database: Harmonizome dataset GO Biological Process Annotations 2015
Description: Any process that modulates the frequency, rate or extent of multicellular organismal development. (Gene Ontology, GO_2000026)
Link: http://amigo.geneontology.org/amigo/term/GO:2000026
Set type: biological process

Genes (1372):
FZD2, LRRC4C, FADD, CD83, FOXP2, ADGRB3, PRELID1, ZFHX3, LGR4, LRG1, GPR68, MGP, PRXL2A, RNF10, WDPCP, HIPK1, CDK5RAP2, SOCS5, RBFOX2, CITED2, ARSB, INPP4B, VANGL2, CTLA4, CBLN2,
NPTN, LEP, DVL3, DEAF1, PI16, FGF7, TBX18, PTHLH, CRX, APC, COL1A1, PURB, DRAXIN, RBM19, NTRK2, KEAP1, TNFRSF21, DACT3, IL7R, KLF13, CCR2, CDC50A, CARM1, SOD1, WNT2,
ELL3, GPC1, CUL4A, SP6, FRS2, HHEX, ECT2, ATP8A2, MAPK8, CRP, YWHAG, E4F1, WNT10B, IST1, ID4, RUNX2, ITCH, RAPGEF2, EOMES, MMRN2, DRD2, TRIM16, PRLR, FGF20, TMIGD2,
FGFR2, RNF41, BLTP1, NRXN1, ASCL2, SMURF2, HDAC2, RGCC, TSPO, NKX6-1, SUPT6H, RC3H1, CDK5RAP3, EPO, EDN1, STK11, WNT11, MESP1, SFRP1, POU3F2, TIAM1, MSTN, IFT54, SOX14, TMEM176B,
SDC2, SOX17, FOXO4, IL4R, KLK6, TNFSF9, MAPK7, DLX1, ZNF675, FRZB, INHBA, NDEL1, AKAP6, ERAP1, LBX1, PTGIS, CLPTM1, AHSG, OPTC, CYSLTR1, TTL, SOX15, CTNNB1, ECM1, IL6,
HOXA9, FGFR3, NEUROD2, REST, RXRA, AVIL, EIF2AK3, MYOG, FBN2, FAM20C, TIE1, CFL2, MGLL, LILRB1, NAP1L2, RARB, BMPR1A, TEK, ATP6AP1, GDF3, TRPV4, NUPR1, LRRK2, LILRB4, ADGRA2,
IL23A, NLGN1, CD3E, SIX1, OLIG2, MEIS2, IL1B, RMP64, PAK3, CSN2, NAB2, LTK, IHH, CTHRC1, CMA1, NR1D2, HAP1, SULF1, CNTN4, IL1RN, PML, DYNLT1, SEMA4F, PLK5, ISLR2,
BMPR2, KLF4, SAV1, ASB4, HYAL1, ACVR1, TFAP2A, VDR, PDCD2, NRARP, AXIN2, STRAP, HMGCR, GRHL3, NELL1, PTH, UNC5D, NOG, GATA4, BMP2K, GATA1, CCR3, NDFIP1, ETV2, NRCAM,
CAMK1D, CXCL12, ENC1, NTN4, NOCT, RASSF2, TNFSF11, STK25, KCTD11, COL4A3, BMP4, KLF10, THBS1, EDNRA, PER2, THBS2, SCRT2, FGF2, SPART, MYRF, SCX, SIX3, ASXL2, LTBP3, PTPRD,
ZC3H8, FLT1, MT3, ULK2, CELSR1, CD40, NKX6-3, WASF3, TLR3, HNF4A, CAMK1, GCNT2, SUFU, WNT6, MAP1B, MYCN, AP3D1, ZP3, ADAMTS20, PLCG1, PRDM1, MTPN, NFE2L2, TWF2, FUZ,
PBLD, CEBPB, FZD1, IGSF5, SLC46A2, ESR1, LFNG, TGFB3, ZNRF3, ITGB2, CXCR4, ADGRG1, SIX2, TG, RARA, ZHX2, CYP26B1, SFMBT1, MTOR, SOX10, CUX1, NSD2, GOLGA4, NPHP3, CARMIL2,
FYN, PIK3R1, TRPS1, HOOK3, SLC6A4, CENPF, ZFPM1, AQP3, CCL11, BRCA2, PRICKLE1, FOS, FASLG, ANGPTL4, OLFM1, PTPN2, IRF4, NPPB, MAGI2, IQGAP3, POU4F1, GNA11, FBXO22, MAGED1, EZH2,
ACVR2B, PNP, VAX1, EAF2, CD80, PAX2, DMBT1, SEZ6, CYP27B1, SP100, CDC73, KATNB1, HOXB7, DUSP6, IFT122, EDNRB, GLG1, TENM4, TRIM11, PTK6, CPEB3, MAN2A1, FGFR4, NOTCH4, LAMA3,
FUOM, HOPX, IKZF3, NLGN2, TNFSF4, FOXA1, ACTR3, DDX17, NGF, SLIT1, TGFBR1, IL27, LRP8, PTGS2, AGRN, IKZF1, SRGAP2C, CARD11, ROBO1, TGFB1I1, PTEN, TWIST2, CXCL13, CREB1, ENPP1,
IL36R, SPRY1, NLGN3, PHB2, HNF1B, ITPKB, HLX, ZFP36, RHOB, RBP4, DOCK7, PGLYRP1, KITLG, THY1, S1PR1, ADD1, ADRB1, MMP20, LNPK, IFNL1, ZAP70, SNAP25, CASP8, IRF1, ANKH,
LUC7L, SEMA3E, LYN, ADRA2C, CD101, TNMD, HMGB3, IGLON5, CYSLTR2, IFNB1, LPAR1, SENP1, NTN1, GAS6, SKIL, SMAD1, SOX3, ASCL1, KLHL41, ADRA2B, SEC24B, PDGFA, DMRTA2, ADA, PGLYRP4,
SNX3, SMAD3, RBPJ, EPHA2, S1PR5, MYOCD, DAB2, NBR1, CCL24, PRMT1, CDC20, EIF2AK2, HOXB3, CDH4, S1PR2, REG3A, KMT2E, CLCF1, TESC, CSF3, KDR, IL17A, IL27RA, ACVR1C, PTPRZ1,
TRADD, FEZ1, ANGPTL3, TMEM176A, NRK, CCN2, ARHGEF15, MSX1, DSCAM, CAPRIN1, ROBO2, HES3, TBXA2R, DLL1, THOC1, STAB1, STK24, SCRT1, ALOX12, RLN2, ADCYAP1, PGLYRP3, RRAS, CHRNB2, FGF8,
SERPINB7, PTK7, PLXNB2, SOX6, MSX2, DLX2, AHI1, VASN, FOXP1, WWTR1, MET, EPHA3, RNF207, ROCK2, ILK, KLK3, NCS1, AP3B1, ITGA3, BCL2, MAF, FEZF1, DLG1, RAPGEF3, LHX1,
APOA1, PLXND1, RND2, DDR2, NPR1, NUMB, SPHK1, MAG, GLI2, SERPINB3, ETS1, EFNA1, ZPR1, SIGLEC15, DCSTAMP, TNFSF13, SIRT2, TLX3, PLXNA4, PDE3B, CFL1, DPYSL3, UTS2R, IL23R, LDB1,
IFNA2, VLDLR, PDGFRB, KATNA1, SORL1, GDF7, PRKX, SOX2, IL10, LMTK1, L3MBTL1, GDF2, PRKCB, NEUROD1, GFI1, TNFRSF11B, VWC2L, HDAC9, PACSIN1, ANAPC2, CD276, GFAP, CAMK2B, FOXP4, PDCD10,
KRT36, HES7, PDLIM5, COL3A1, STMN2, TP63, NF1, PRKD2, TGFB2, CUX2, KRT84, CCDC88A, GSX2, REG3G, PCID2, DIXDC1, DMRT1, NRXN3, LAMA4, STAR, DMRT2, RARG, CDK5R1, HEYL, HTATIP2,
BMP6, ZBTB46, PPARG, DUOXA1, FN1, CNTN2, CD24, ACIN1, SIPA1L1, XBP1, LAMA2, HDAC4, SART1, NCKAP1L, MEGF8, CCNB1, GJD4, C5, ADRB2, NFE2, TRAF6, HSPB1, CIB1, LRP6, TFAP2C,
PRKCH, VNN1, NEUROG3, LRP4, WNT9A, SMAD4, NFKBIA, PLAG1, NRAS, HOXA11, GATA2, LMX1A, NDNF, FGF9, HEY1, SLIT2, FGF3, APCS, PPP1R16B, LRRC4B, BCL9L, RCOR1, TGFBR3, ACVR1B, IRX3,
KEL, CXCL8, NODAL, COL5A2, BAD, CD74, NKX3-2, NECTIN1, TOB2, ADAMTS12, TRIM67, SCN1B, PTPRG, WDR77, CAPRIN2, DDIT3, TGFBR2, CCND1, CLC, TNIK, ZSWIM6, KRT1, DVL2, PF4, POFUT2,
NREP, P2RX7, RNH1, SEMA7A, MAP2K5, SHTN1, CAMP, DLL3, GNAQ, IDO1, SS18L1, PARD3, PHOX2B, SHOX2, ADAM8, STAT3, CX3CL1, PAF1, DRD3, VASH1, CTSH, STATH, HMGB2, DUSP10, SHANK1,
CTR9, VEGFA, IL3, PDCD6, TAL1, IL36B, OGT, ATF5, CD46, BCL6, CACNA1A, SFRP5, CD34, EMP2, EPHB3, CSF1, SLC39A12, HLA-DOA, IL6ST, PAX8, ADM2, FGF10, MYC, SKIC8, MATN1,
KDM1A, GHRL, TCF4, UTS2, OSR1, WNT4, GPM6B, ATRAID, CTNNA1, TIMP1, RACK1, OCSTAMP, FAS, PGLYRP2, IL12B, FRMD7, XDH, IL15, MAPK14, GDNF, DAB1, C1QBP, RB1, COBL, RETN,
FBXW8, SERPINF1, FERD3L, IL5, CCL19, HOXD3, CD86, EPHA4, GDF5, ZNF703, RFX3, SSH2, ATXN1L, SPINK5, RAP1A, BAMBI, EPHB1, FOXO3, TNR, IRAK3, CXCL10, PTK2B, LDLRAD4, ADCY6, OSR2,
ARHGEF1, LAMA1, HOXD11, ITPKA, ZNF335, BMAL1, PYGO2, ACVRL1, RAC1, STAT6, HMG20A, IL12RB1, NCMAP, COL5A1, GABPA, DAB2IP, AXL, GHSR, ENPP2, CDKN1B, PREX1, SALL1, KL, LOXL2, CCR1,
CDKN2B, FGF16, EPHA1, SOX13, TSC22D3, S100B, NDRG4, NCOA1, OXT, MMD, GORASP1, ANKRD1, EGR1, TBX21, CYB5D2, PTPRO, MEPE, AGGF1, THOC5, FOXC2, NKX2-1, ID1, PMP22, CRB2, TCF3,
MRTFB, CBLN1, TYROBP, MITF, THBS4, FGF1, HOXA7, FES, WNT9B, GSK3A, RHEB, NTRK3, WNT3A, USP19, BMP7, RREB1, RIPK2, TBR1, ANGPT2, PROK1, THPO, BRINP2, BMP5, KIAA0319, PQBP1,
MYB, BMPR1B, ASPA, CHN1, ZNF16, ZBTB1, ADGRB1, SMARCD3, CARTPT, SDHAF2, YWHAH, ASPM, SETX, PROX1, BCL11B, SNW1, WDR36, SCIN, HIF1A, SOX9, CCBE1, RUFY3, SCARF1, NAB1, ULK1,
DKK1, NFKBID, HIPK2, FLT3LG, S1PR3, JAG1, GRIN1, PRPF19, ITM2C, FZD6, BIN1, GRHL2, LTA, ANXA3, PGF, PHF14, ARHGDIB, TXLNG, RELA, FGFR1, EGR3, OPCML, ASMT, VWC2, PAX3,
OMG, SYNGAP1, VEGFC, SNAPIN, HDAC7, SERPINE1, CITED1, CD2, IGF1, TBX5, TGIF1, NKX2-5, PBX1, OTP, RPS6KA6, EFEMP1, AGT, MIXL1, GDF9, CD109, CCL3, MBP, GTF2I, DGUOK, HLA-G,
MMD2, TLX2, KIF14, HRG, PLK2, ESRRA, CTDSP1, TSPAN12, ERRFI1, JUN, NEUROG2, PRKACB, APOE, FLT3, ISL1, LIN28A, HOXD13, CX3CR1, DTX1, TBX1, F2, USP2, YBX3, HAX1, AGTR2,
IL4, FGF13, DNMT3B, PCM1, PTK2, TULP3, EPB41L5, MEIS1, XRCC4, SRSF6, TMEM79, BASP1, LMO2, HAND2, MAFB, FLCN, ANKRD54, CREB3L1, NR5A1, LPAR3, MIA3, OFD1, NR2E1, AKT1, TCF7L2,
MIB1, HIF1AN, HES5, NR2C2, HMG20B, MYADM, AMTN, NEFL, ASPN, BMERB1, ERBB2, B4GALT1, SRCIN1, MACF1, BAX, TLR2, NKX2-2, NR2F1, TGFB1, CNR1, LOC102725035, CHAD, IL2, SEMA3F, HPSE,
TP53, GPRC5B, GRM5, EFNB2, C6, PDCL3, MEF2C, FNIP1, HPN, HOXA2, ERBB4, NTM, MARK2, INSR, HES1, FSHR, SASH1, SPEN, FGF23, TBX20, PHLDA2, PAQR3, GREM1, FZD3, EGF,
CRHR2, GATA6, NRG1, ADM, TBX6, NFIB, TIMP2, SPP1, ITGB1BP1, ROR2, XRCC2, CCN1, SEPTIN7, SNAI1, CNTF, EGLN1, RUNX1, DICER1, FGF18, HMOX1, RAB7B, WT1, DCT, MED12, DDAH1,
SEMA3A, FEZF2, SSH1, CTNNBIP1, CD27, ADAMTS9, TESPA1, BGLAP, MYH6, SRGN, NKD1, IFT88, RAG1, NEUROG1, NTF4, SRPX2, SMO, FBXW7, CAMK4, FOXC1, OBSL1, APOLD1, SYK, SERPINE2, TRIM32,
CDH3, FLRT2, SRY, IL21, RORC, ANGPT4, GPR55, INPP5J, CAV3, ADGRL1, LEO1, SSH3, KNDC1, COL4A2, YAP1, MEGF10, TWIST1, VASH2, TACSTD2, TNFRSF1A, CNTN1, ATOH1, ZNF488, NIPBL, C1QC,
WNT1, ETV4, BCOR, LSAMP, LGALS1, ID2, PPARD, ABL2, PPP2R3C, HOXA5, FOXN1, CHRNA3, CDK5, ISG15, SHANK3, LIMS2, PRKCI, KIDINS220, SYNDIG1, RGS6, FSTL3, GPRASP3, NGFR, NCOA3, KIF13B,
TTC3, RAMP2, KIT, BMP1, IFNG, NKX6-2, ZFPM2, GATA3, ARNT, IL17F, NEDD4, MAFG, DBN1, LIG4, BARHL2, INHA, PAXIP1, METRN, SEMA5A, PDGFB, RAPGEF1, RAB17, SNAI2, MYF5, ATP11C,
CD28, C3, GNAS, FZD7, PTPRM, GDF6, CBLB, TBX2, FOXJ1, PAFAH1B1, BRCA1, PSEN1, MECP2, GNRH1, BMP10, MED1, DDX5, JPH2, ADIPOQ, PRKCA, MTDH, GLIPR2, MAPK8IP3, ADAMTS7, NKX3-1,
SHH, SFN, GJA1, KRIT1, APOH, SPOCK1, PPP2CA, BRINP1, MTMR2, JAK3, TNFAIP3, KIF20B, SPI1, MOB2, TLR4, N4BP2L2, NOTCH3, PAX9, STAT5B, CBFA2T2, ADGRB2, CDK6, BTBD7, RXRG, EPHB2,
FSHB, WARS1, UMODL1, AMELX, GAL, PAX6, TNFRSF12A, MACROH2A1, DPYSL2, TNF, OTX2, WNT2B, SPAG9, GPR173, LTF, BTG1, OVOL2, SOX8, ASIC2, ZNF536, PLCB1, FOXP3, RGS14, CLOCK, CXCR2,
NUMBL, DISC1, SASH3, LAMA5, CAPN3, CDON, ZEB1, FAT4, PTPN6, TLE6, GPX1, SMAD2, RNF112, NTRK1, IL20, CDK1, PRKD1, IL2RA, RAB11A, MYF6, EXOSC3, HGF, BEND6, FKBP1B, NSMF,
TRPV2, RTN4, SRF, GPER1, IRF7, PIK3R6, NEGR1, DLL4, CHD7, CDKL3, UBE2V2, IL12A, FOXD1, ETV5, CPB2, SOX5, TMEM100, CYLD, CTTN, DCC, GPR161, PTF1A, MYOD1, F3, WNT5A,
MAPT, LZTS1, HEY2, DMRT3, ARHGAP35, ALOX15B, ITGB1, RET, CA2, RIPK1, ISL2, CDK5RAP1, FST, XK, RTN4R, NEURL1, MYDGF, IL7, GLI3, MUSK, CCL2, SKI, FBXO7, PLXNA3, ACSL6,
PRKCZ, AQP1, RAP2A, CYP1B1, KANK1, C3AR1, SOST, ARF6, ARHGAP4, PKDCC, LINGO1, CAV1, SFRP4, RAP1GAP2, AMOT, RBM15, CDKL5, STAT5A, CIT, MACROH2A2, HOXC11, UQCC2, XRCC5, ACACB, FOXA2,
GDPD5, OXTR, DVL1, TBX3, PROM1, RFX4, HDAC5, HOXB8, DNM2, XRCC6, RHOA, ULK4, FIG4, ACVR2A, LIMK1, WNT10A, BRINP3, SOX11, GRID2, IL13, ZBTB16, ZEB2, SMAP1, NRP1, ROCK1,
LRRC17, IL1A, BDNF, AMIGO1, KLK8, PALM, IL1RAPL1, COL14A1, FKBP4, TCF12, BTK, ATF1, KDF1, OPRM1, WNT7A, CEND1, APP, RELN, CALR, VIM, APBB1, RNF6, ARHGEF2, LIF, WNT3,
LEF1, SIX4, TFE3, PLXNB1, GDI1, TMEM64, IFITM5, SEMA4A, APLF, RPS6KB1, SEMA4D, CCSAP, SFRP2, TENM3, PHOSPHO1, CUL7, LCK, KRT17, CHI3L1, NFAM1, WDR1, NOTCH1, TP73, ACE, CDH1,
EYA1, POR, NEFM, CNMD, GPR37L1, SPARC, MAFF, NOS3, BMP2, NKAP, PRKACA, GSK3B, ARHGDIA, PPARGC1B, NTF3, IL34, MAD2L2, STAT1, NGEF, SRGAP2, SMAD7, SARM1
